Phenotype: hydroureter
Species: Rattus norvegicus
Database: Rat Genome Database, Mammalian Phenotype annotations
Description: distention of the ureter with urine, due to blockage from any cause
Identifier: MP:0000536
Parent terms: is a abnormal ureter morphology

Genes whose perturbation gives this phenotype (1):
- Ahr (aryl hydrocarbon receptor): PMID:23859880
